Organism: Homo sapiens
Source: Enrichr library Rummagene signatures
Set type: gene sets mined from supplementary tables of open-access papers
Resource: https://rummagene.com/

Labelled down (87):
ABAT AFF2 AGO1 AMN1 APLP2 APOOL ARFGEF3 ATP11C ATXN7L3 BTBD9 CACNA1C CBLN2 CDH13 CELF2 CNNM4 CNOT6L CREBZF DCAF12 DCBLD2 DGKB DIAPH2 DNAJA2 DYRK1A ERBB4 ESR1
ESRRG ETF1 ETV1 FAF2 FBXO11 G3BP2 GABRE GAS7 HAO1 HAS3 HIPK1 HNRNPU ICE1 JPH1 KDM7A KIF3A KLF3 KSR2 LAMP1 LDLRAD4 LIFR LIMK2 MACIR MAP1A MECP2
NAP1L1 NPTX1 NR3C1 OBI1 OPCML PCDH9 PFKFB2 PICALM PLA2G3 PPARGC1A PPP1R12B PSD4 RANBP2 RAP1A RFX4 SDC1 SLC35F1 SLC46A3 SMOC1 SNX18 SOS1 SOX5 SPCS2 SPTSSA STX16
TANC2 TBC1D22B TENT5C TFAP2B TOX TRIM67 TRIM9 TRPA1 TTC23L USP53 ZBTB34 ZXDC

Set: PMC2896697-425939.f1.xls-DOWN-hsa-mir-660
Study: PMC2896697
